Drugs and their targets in the Therapeutic Target Database (DSigDB)
Organism: Homo sapiens
Each line gives the genes, then the name.

inhibitor of CYP11B1 -> CHEMBL461458
inhibitor of CYP11B1 -> CHEMBL610513
inhibitor of CYP11B1 -> CHEMBL461457
inhibitor of CYP11B1 -> CHEMBL610794
inhibitor of CYP11B1 -> BRN 4745179
inhibitor of CYP11B1 -> acenaphthene derivative B
inhibitor of CYP11B1 -> (3-Pyridylmethylene)indane 7b
inhibitor of CYP11B1 -> CHEMBL456390
inhibitor of CYP11B1 -> AGN-PC-00HCL7
inhibitor of CYP11B1 -> CHEMBL55819
inhibitor of CYP11B1 -> CHEMBL599603
inhibitor of CYP11B1 -> SureCN4220782
inhibitor of CYP11B1 -> AGN-PC-00AYHI
inhibitor of CYP11B1 -> CHEMBL598790
inhibitor of CYP11B1 -> 3-(5-methoxy-1H-inden-2-yl)pyridine
inhibitor of CYP11B1 -> 3-(4-ethyl-3,4-dihydronaphthalen-2-yl)pyridine
inhibitor of CYP11B1 -> CHEMBL116794
inhibitor of CYP11B1 -> CHEMBL499871
inhibitor of CYP11B1 -> Imidazolylmethyleneindane 2b
inhibitor of CYP11B1 -> acenaphthene derivative A
inhibitor of CYP11B1 -> 1-Chloro-4-(2,2-dichloro-1-(4-chlorophenyl)ethenyl)-3-(methylsulfonyl)benzene
inhibitor of CYP11B1 -> 3-(6-bromonaphthalen-2-yl)pyridine
inhibitor of CYP11B1 -> 143659-20-5
inhibitor of CYP11B1 -> (3-Pyridylmethylene)indane 9b
inhibitor of CYP11B1 -> (3-Pyridylmethylene)indane 19a
inhibitor of CYP11B1 -> CHEMBL445259
inhibitor of CYP11B1 -> CHEMBL500393
inhibitor of CYP11B1 -> CHEMBL115899
inhibitor of CYP11B1 -> (3-Pyridylmethylene)indane 24a
inhibitor of CYP11B1 -> CHEMBL30395
inhibitor of CYP11B1 -> [4-(1H-Imidazol-1-ylmethyl)phenyl]methanol
inhibitor of CYP11B1 -> CHEMBL525785
inhibitor of CYP11B1 -> (3-Pyridylmethylene)indane 1a
inhibitor of CYP11B1 -> CHEMBL607567
inhibitor of CYP11B1 -> CHEMBL300127
inhibitor of CYP11B1 -> SureCN4231088
inhibitor of CYP11B1 -> CHEMBL509971
inhibitor of CYP11B1 -> CHEMBL493485
inhibitor of CYP11B1 -> CHEMBL597173
inhibitor of CYP11B1 -> CHEMBL459071
